Elevated expression in Enteroendocrine cells (cell type group)
Homo sapiens, Human Protein Atlas

Genes (133):
- MLN (motilin): (cell type enriched, 1622.6 nCPM)
- CDH17 (cadherin 17): (cell type enhanced, 293.0 nCPM)
- AMER3 (APC membrane recruitment protein 3): (cell type enhanced, 15.2 nCPM)
- NEUROD2 (neuronal differentiation 2): (group enriched, 11.0 nCPM)
- REG4 (regenerating family member 4): (group enriched, 5724.4 nCPM)
- GAST (gastrin): (group enriched, 382.7 nCPM)
- CACNA1A (calcium voltage-gated channel subunit alpha1 A): (cell type enhanced, 1660.7 nCPM)
- SST (somatostatin): (group enriched, 3600.0 nCPM)
- CELF3 (CUGBP Elav-like family member 3): (group enriched, 54.6 nCPM)
- PAPPA2 (pappalysin 2): (cell type enhanced, 256.6 nCPM)
- MAFA (MAF bZIP transcription factor A): (cell type enhanced, 19.0 nCPM)
- PAM (peptidylglycine alpha-amidating monooxygenase): (cell type enhanced, 1549.3 nCPM)
- ASIC5 (acid sensing ion channel subunit family member 5): (cell type enriched, 5.6 nCPM)
- ENSG00000173366: (cell type enhanced, 1.2 nCPM)
- CEACAM20 (CEA cell adhesion molecule 20): (group enriched, 32.1 nCPM)
- PDX1 (pancreatic and duodenal homeobox 1): (cell type enhanced, 10.6 nCPM)
- GPBAR1 (G protein-coupled bile acid receptor 1): (group enriched, 45.2 nCPM)
- KCNB2 (potassium voltage-gated channel subfamily B member 2): (cell type enhanced, 864.1 nCPM)
- RAB6D (RAB6D, member RAS oncogene family): (cell type enhanced, 1.5 nCPM)
- PAX4 (paired box 4): (group enriched, 43.3 nCPM)
- VWA5B2 (von Willebrand factor A domain containing 5B2): (cell type enhanced, 85.8 nCPM)
- SSTR5 (somatostatin receptor 5): (group enriched, 15.8 nCPM)
- HOXB13 (homeobox B13): (cell type enhanced, 64.4 nCPM)
- SPRED3 (sprouty related EVH1 domain containing 3): (cell type enhanced, 27.0 nCPM)
- NEUROD1 (neuronal differentiation 1): (group enriched, 66.8 nCPM)
- HOXD13 (homeobox D13): (cell type enhanced, 7.8 nCPM)
- C6orf141 (chromosome 6 open reading frame 141): (cell type enhanced, 101.6 nCPM)
- SYP (synaptophysin): (cell type enhanced, 95.0 nCPM)
- ISL1 (ISL LIM homeobox 1): (cell type enhanced, 62.5 nCPM)
- IHH (Indian hedgehog signaling molecule): (cell type enhanced, 54.0 nCPM)
- TMEM200A (transmembrane protein 200A): (cell type enhanced, 59.1 nCPM)
- PRAC1 (PRAC1 small nuclear protein): (cell type enhanced, 397.4 nCPM)
- GHRL (ghrelin and obestatin prepropeptide): (cell type enriched, 12020.2 nCPM)
- CDHR3 (cadherin related family member 3): (cell type enhanced, 619.2 nCPM)
- MBOAT4 (membrane bound ghrelin O-acyltransferase MBOAT4): (group enriched, 41.7 nCPM)
- PTPRN2 (protein tyrosine phosphatase receptor type N2): (cell type enhanced, 573.4 nCPM)
- HDC (histidine decarboxylase): (cell type enhanced, 100.1 nCPM)
- SYT5 (synaptotagmin 5): (cell type enhanced, 36.0 nCPM)
- SSTR2 (somatostatin receptor 2): (cell type enhanced, 3.5 nCPM)
- GIPR (gastric inhibitory polypeptide receptor): (cell type enhanced, 82.0 nCPM)
- RFX6 (regulatory factor X6): (group enriched, 262.3 nCPM)
- ENSG00000273154: (cell type enhanced, 1.8 nCPM)
- CYP2W1 (cytochrome P450 family 2 subfamily W member 1): (cell type enhanced, 42.8 nCPM)
- MS4A8 (membrane spanning 4-domains A8): (group enriched, 670.9 nCPM)
- CXXC4 (CXXC finger protein 4): (cell type enhanced, 73.8 nCPM)
- SV2C (synaptic vesicle glycoprotein 2C): (group enriched, 193.1 nCPM)
- KIF19 (kinesin family member 19): (cell type enhanced, 24.0 nCPM)
- C2CD4C (C2 calcium dependent domain containing 4C): (cell type enhanced, 4.3 nCPM)
- FEV (FEV transcription factor, ETS family member): (cell type enriched, 565.8 nCPM)
- OR51E1 (olfactory receptor family 51 subfamily E member 1): (cell type enhanced, 49.0 nCPM)
- TPH1 (tryptophan hydroxylase 1): (cell type enriched, 570.3 nCPM)
- CIROZ (ciliated left-right organizer protein containing ZP-N domains): (group enriched, 27.8 nCPM)
- CHGB (chromogranin B): (cell type enhanced, 1086.9 nCPM)
- CHGA (chromogranin A): (cell type enriched, 599.2 nCPM)
- CFC1 (cryptic, EGF-CFC family member 1): (cell type enhanced, 33.0 nCPM)
- NEUROG3 (neurogenin 3): (cell type enhanced, 2.7 nCPM)
- CDK5R2 (cyclin dependent kinase 5 regulatory subunit 2): (group enriched, 25.9 nCPM)
- GIP (gastric inhibitory polypeptide): (cell type enriched, 125.8 nCPM)
- PELI3 (pellino E3 ubiquitin protein ligase family member 3): (cell type enhanced, 20.9 nCPM)
- GPR119 (G protein-coupled receptor 119): (group enriched, 11.8 nCPM)
- TMEM63C (transmembrane protein 63C): (cell type enhanced, 21.4 nCPM)
- ARX (aristaless related homeobox): (cell type enhanced, 75.3 nCPM)
- DLL4 (delta like canonical Notch ligand 4): (group enriched, 39.1 nCPM)
- ENSG00000283765: (group enriched, 1.2 nCPM)
- SLC18A1 (solute carrier family 18 member A1): (group enriched, 207.1 nCPM)
- KIF12 (kinesin family member 12): (cell type enhanced, 86.6 nCPM)
- TM4SF5 (transmembrane 4 L six family member 5): (cell type enhanced, 192.1 nCPM)
- NKX2-2 (NK2 homeobox 2): (group enriched, 121.7 nCPM)
- NTS (neurotensin): (cell type enriched, 6928.2 nCPM)
- GNRH2 (gonadotropin releasing hormone 2): (cell type enhanced, 3.7 nCPM)
- C2CD4B (C2 calcium dependent domain containing 4B): (cell type enhanced, 130.1 nCPM)
- GUCY2C (guanylate cyclase 2C): (cell type enhanced, 445.2 nCPM)
- RAB3C (RAB3C, member RAS oncogene family): (cell type enhanced, 374.1 nCPM)
- KRTAP4-1 (keratin associated protein 4-1): (cell type enhanced, 2.2 nCPM)
- SSTR1 (somatostatin receptor 1): (cell type enhanced, 19.6 nCPM)
- COL2A1 (collagen type II alpha 1 chain): (cell type enhanced, 42.7 nCPM)
- RIPPLY2 (ripply transcriptional repressor 2): (cell type enhanced, 7.1 nCPM)
- CPLX1 (complexin 1): (cell type enhanced, 44.7 nCPM)
- RPRML (reprimo like): (group enriched, 48.1 nCPM)
- KRT20 (keratin 20): (cell type enhanced, 20.6 nCPM)
- LCN15 (lipocalin 15): (cell type enriched, 1256.0 nCPM)
- EGR4 (early growth response 4): (cell type enhanced, 48.4 nCPM)
- NOBOX (NOBOX oogenesis homeobox): (cell type enhanced, 1.3 nCPM)
- GLYATL3 (glycine-N-acyltransferase like 3): (cell type enhanced, 10.3 nCPM)
- MNX1 (motor neuron and pancreas homeobox 1): (cell type enhanced, 46.1 nCPM)
- SLC38A11 (solute carrier family 38 member 11): (cell type enhanced, 657.4 nCPM)
- GFRA3 (GDNF family receptor alpha 3): (group enriched, 62.5 nCPM)
- TRPC7 (transient receptor potential cation channel subfamily C member 7): (cell type enhanced, 20.1 nCPM)
- ASCL1 (achaete-scute family bHLH transcription factor 1): (cell type enhanced, 47.7 nCPM)
- RAB3B (RAB3B, member RAS oncogene family): (cell type enhanced, 199.5 nCPM)
- CRYBA2 (crystallin beta A2): (group enriched, 938.2 nCPM)
- RNASE4 (ribonuclease A family member 4): (cell type enhanced, 73.1 nCPM)
- A1CF (APOBEC1 complementation factor): (cell type enhanced, 262.4 nCPM)
- PCSK1N (proprotein convertase subtilisin/kexin type 1 inhibitor): (cell type enhanced, 4146.1 nCPM)
- LMX1A (LIM homeobox transcription factor 1 alpha): (group enriched, 250.1 nCPM)
- CCKBR (cholecystokinin B receptor): (group enriched, 32.3 nCPM)
- KRT40 (keratin 40): (cell type enhanced, 1.4 nCPM)
- MDK (midkine): (cell type enhanced, 789.7 nCPM)
- MARCHF4 (membrane associated ring-CH-type finger 4): (cell type enhanced, 96.9 nCPM)
- RIMBP2 (RIMS binding protein 2): (cell type enhanced, 475.4 nCPM)
- SLC29A4 (solute carrier family 29 member 4): (cell type enhanced, 112.1 nCPM)
- HCRT (hypocretin neuropeptide precursor): (cell type enhanced, 5.7 nCPM)
- RBBP8NL (RBBP8 N-terminal like): (cell type enhanced, 34.5 nCPM)
- HOXB9 (homeobox B9): (cell type enhanced, 6.3 nCPM)
- RGS7 (regulator of G protein signaling 7): (cell type enhanced, 615.5 nCPM)
- ADGRG4 (adhesion G protein-coupled receptor G4): (group enriched, 127.5 nCPM)
- CCK (cholecystokinin): (group enriched, 171.7 nCPM)
- NPW (neuropeptide W): (cell type enhanced, 303.1 nCPM)
- H4C11 (H4 clustered histone 11): (cell type enhanced, 20.9 nCPM)
- PCSK1 (proprotein convertase subtilisin/kexin type 1): (cell type enhanced, 204.4 nCPM)
- UCN3 (urocortin 3): (cell type enriched, 212.0 nCPM)
- SCT (secretin): (group enriched, 764.0 nCPM)
- DDC (dopa decarboxylase): (cell type enhanced, 32.9 nCPM)
- SCG3 (secretogranin III): (cell type enhanced, 150.1 nCPM)
- HOXD12 (homeobox D12): (cell type enhanced, 5.1 nCPM)
- LHX5 (LIM homeobox 5): (cell type enriched, 18.7 nCPM)
- DNAJC12 (DnaJ heat shock protein family (Hsp40) member C12): (cell type enhanced, 160.5 nCPM)
- AMIGO3 (adhesion molecule with Ig like domain 3): (cell type enhanced, 1.4 nCPM)
- SYT13 (synaptotagmin 13): (cell type enhanced, 258.0 nCPM)
- KCTD12 (potassium channel tetramerization domain containing 12): (cell type enhanced, 405.6 nCPM)
- RXFP4 (relaxin family peptide/INSL5 receptor 4): (cell type enriched, 51.0 nCPM)
- ENSG00000286015: (cell type enhanced, 13.4 nCPM)
- INSL5 (insulin like 5): (cell type enriched, 4175.8 nCPM)
- SAMD3 (sterile alpha motif domain containing 3): (cell type enhanced, 221.4 nCPM)
- PYY (peptide YY): (cell type enriched, 21711.6 nCPM)
- INSM1 (INSM transcriptional repressor 1): (cell type enhanced, 292.9 nCPM)
- HEPACAM2 (HEPACAM family member 2): (cell type enhanced, 232.5 nCPM)
- KCNH6 (potassium voltage-gated channel subfamily H member 6): (cell type enhanced, 42.3 nCPM)
- PRRT1B (proline rich transmembrane protein 1B): (cell type enhanced, 8.2 nCPM)
- TAAR1 (trace amine associated receptor 1): (group enriched, 4.2 nCPM)
- OR51E2 (olfactory receptor family 51 subfamily E member 2): (group enriched, 51.4 nCPM)
- KCNV1 (potassium voltage-gated channel modifier subfamily V member 1): (cell type enhanced, 5.6 nCPM)
- SMIM32 (small integral membrane protein 32): (group enriched, 36.3 nCPM)
